CEJ1 binding targets (part 2 of 2)
Arabidopsis thaliana, Plant Cistrome DAP-seq (O'Malley et al. 2016)

Family: AP2EREBP
Product: cooperatively regulated by ethylene and jasmonate 1
GEO sample: GSM1925062
Assay: DAP-seq on PCR-amplified, unmethylated leaf genomic DNA
Peaks: 10775
Target rule: peak summit from 1,000 bp upstream to 200 bp downstream of the gene start

Genes with a peak near their start, continued:
AT3G52561, LACS1, BHLH100, AT1G79660, AT5G43620, AT3G01950, AT1G21050, AT5G05910, AT1G67328, ACHT4, AT2G33430, AT1G61620, AT1G11785, AT4G24204, ASF1B, sks3, AT5G10730, AT2G32170, DCP2, AT4G13615, PWP2, AT2G38010, AT1G10530, AT4G13270, GH3.3,
AT5G01170, AT4G28140, AT3G56120, NF-YB3, AT5G02021, AT3G01170, PUX3, AT5G63830, AT4G33070, HDA9, AT4G09340, AT2G32340, AT4G29980, AT1G50660, AT2G34210, AT5G38720, AT5G37480, AT4G23520, AT1G14670, FAP1, AT2G01720, AT3G01160, CYP71A19, AT5G24760, CLE14,
AT4G38092, TMT3, AT1G12160, AT2G40130, AT3G61826, BGLU42, AT1G16480, AT1G52510, AT2G43580, MST1, AT3G03990, NUDT6, AT5G15610, AT3G55470, TCP9, PGP1, AT1G21670, TOR, AT3G17675, AT5G64270, AT3G24860, NTRB, EMB2795, AT1G21790, AT2G43490,
AT1G20070, AT3G22600, AT3G48810, AT1G21060, AT4G31290, AT3G10060, AT5G41450, AT2G22890, AT1G73750, AT5G14360, HSFA7A, RBL3, AT1G71690, sks15, AT3G23660, AT2G31725, AT5G56880, AT3G55920, CIPK13, AT1G24600, AT2G32415, AT4G32670, AT2G15345, AT3G06160, AT3G08810,
CcdA, AT1G71530, AT3G13780, APTX, AT4G22490, AT3G49970, NRPE7, FAD7, SUN1, AT5G37540, AT1G77750, AT5G65440, ABA2, MYB65, AT2G27430, AT3G62528, AT1G74400, MGT4, AT1G03020, PEX11E, ERF110, AT3G19910, LHCB6, MAPKKK14, MIR169f,
SAP7, AT5G11000, CRK42, AT5G65445, TBL43, AT1G25400, AT3G15630, TPI, AT3G10810, AT5G63410, AT2G12461, AT3G46730, AT3G43153, WAG2, AT4G21890, AT1G68470, AT4G04925, CYP71B31, AT2G36145, AT1G48698, AT2G24560, AT4G27020, AT4G12090, AT1G76620, OLEO2,
AT2G34930, AT2G05755, AT3G07830, APO1, AT2G03931, AT4G34272, BTI3, AT3G06070, GATA11, AT5G05220, NP1, NKS1, DCL2, CYP72A7, AT3G25060, MEI1, ATI2, AT2G24300, FZL, AT1G80060, AT5G08200, AT3G54625, AT4G13130, WOX7, AT4G02320,
CHR8, AT2G44640, AT5G25960, AT2G46160, U2.2, UBC1, AT5G05180, AT5G40830, AT1G27890, AT3G48600, AT1G66870, AT5G58800, AT2G01070, AT2G29520, NAC048, AT4G09580, P5CS2, AT5G22090, ICDH, CESA5, OPT4, AT3G01430, PDC3, AT1G01210, AT2G26135,
AGP7, FBA8, AT4G34975, HDG12, ABCG5, AT2G36710, AT5G37170, NF-YC1, AT3G51510, AT5G02090, AT3G51500, DGR2, AT4G20830, SRO3, AT2G42300, AT3G17080, AT5G11620, AT2G34300, AT1G70050, AT1G32172, PERK15, ROC4, UMAMIT44, QWRF9, IAA5,
AT3G19920, SS1, AT4G29400, AT3G30460, PPa4, LSU2, AT3G26610, AT3G50400, sks5, D2HGDH, DCP5, DRH1, AT5G11960, PBD1, AT1G08710, IRE, AT5G41950, AT1G34150, NOXY2, AT2G40400, GATL5, AT5G20940, AT4G12890, AT1G05730, AT1G35625,
AT4G20840, AT1G59960, NFU1, AT2G43780, TIFY7, AT1G62301, AT1G69900, ATA20, AT4G33380, AT4G37445, AT3G13175, ATECP31, CYP716A2, GBF3, AT3G09410, TRXF1, AT3G02900, AT1G36150, MES12, AT4G39170, FUT8, PUM23, AT2G40760, IDD5, GLIP6,
AT3G57470, SEH1H, GRF2, AT5G27120, AT5G05282, MSRB4, AT2G03936, AT3G43583, PIP1A, HCD1, WES1, PES2, CEV1, MEF20, DDB2, THH1, AT2G16020, AT1G51720, WRKY8, AT5G47340, AT1G78040, AT3G17400, XTH31, SPHK2, AT4G20210,
AT4G19180, AT1G05562, AT5G61710, RAV1, AT3G12545, AT1G17545, AT5G57310, AT1G19500, AT4G35910, AT2G19630, AT1G78530, ABCB1, AT4G30100, AT4G16970, ACYB-2, AT3G17120, AT1G17670, AT1G64450, emb1129, FIO1, GRP5, AT1G78010, AT3G01850, AT3G46070, AT3G01450,
OEP7, ENODL1, AT5G14370, NRS/ER, AT1G06330, SWP, AT5G41109, AT1G12000, AT5G08320, VAMP711, AT3G11280, AT2G15860, AT3G14220, ATX1, AT3G26115, NIMIN-2, FLA13, AT4G21020, BGLU1, BGLU3, GAUT13, XTH9, GTB1, UBP2, AT2G36695,
AT5G45730, AT4G10130, HCF152, AT5G61670, AT3G53600, AT1G01930, AT5G41030, AT5G62340, AT5G44230, AT1G77830, AT1G07030, AUF1, NUDX26, AT1G24160, PIF3, AT2G39710, AT3G06640, AT5G61412, AT5G08390, AT1G62790, AT1G73550, AT1G48325, AT4G14840, AACT1, SWEET9,
GRF10, AT3G18870, AT4G04990, AT5G37990, AT1G28530, AAE1, AT5G37750, AT5G55855, AT1G63300, AT1G75760, BAS, SPPL4, AT4G11911, CYP81D1, AT5G66053, AT4G14096, AT2G16365, CLPC1, SYP123, SAUR28, AT2G03330, UDG4, AT3G48550, AT4G02420, AT4G14100,
AT4G13840, PP2CG1, AT1G65080, TLP5, XTH24, AT4G25580, BIN2, DES1, AT1G50440, AT5G44980, AT3G48940, NUDT5, SPL1, AT5G17040, HFR1, DBP1, GLX2-1, AT5G19120, AT1G24577, ACHT3, AT5G20225, NAC075, AT3G49060, BCAT4, AT4G22580,
AT5G44820, RHA1, AT5G48760, AT3G07870, AT1G17630, AT1G02070, AT5G05330, AT5G04160, AT4G08760, GATA17, HIT3, AT2G15695, SUS2, AT2G02835, AT3G62530, AT1G08950, AT3G52260, AT4G14490, AT4G36808, MLP168, CKS, MIR169k, AT5G03660, AT3G19274, AT3G59260,
CNGC15, AT3G07790, CCP2, LSU1, SUN2, AT4G28405, AT4G38480, GSL05, AT1G11930, PAI2, CAT5, AT2G23390, FRS8, AT5G28720, AT4G12240, AT1G52720, TRM31, AT5G66310, AT1G77780, AT2G37890, DHS1, AT1G61420, AT1G10090, AT4G25707, AT3G52470,
AT4G14120, AT1G78760, AT4G16000, RABA2c, AT1G79540, AT2G37200, AT5G46874, AT3G07010, RKP, GSTF10, AT1G35550, ACA4, AT3G03847, FU, AT5G23430, AT3G06150, RALFL21, AT4G33060, AT3G26612, AT1G53760, AT5G27870, AT2G21760, PDIL1-5, AT2G45940, AT1G17620,
AT2G22960, MBD9, FP6, AT2G39360, SERAT1;1, GSTF11, AT1G11380, AT2G47720, AT3G42660, AT3G27600, FLA16, AT5G57760, SIS, AT2G45700, AT4G11870, AT1G71490, AT1G27700, AT1G61475, ProT3, AT1G50290, AT4G34415, ALF4, MIR860, AT5G01070, AT5G05550,
HTB2, ATRER1C1, AT5G50100, NAC045, AT1G16690, ENODL19, ERF53, PSAH-1, AT5G64320, TAF12, EXL4, SNRK2.5, GATA6, BPM4, MTHFR2, AT5G15820, AT2G31940, PRA1.F4, PAT2, RCAR1, AT3G50685, NP3, AT3G32940, AT4G39880, AGP18,
AT3G09190, AT5G12470, PLP3b, AT1G22160, ACD1-LIKE, RKL1, AT4G19190, AT5G06755, TSD2, TROL, AT1G55950, BBX21, AT4G10390, BAP2, XPB2, MORF3, AT4G22470, ERD2, AT4G17453, LINC2, AT4G10740, AT1G16450, AT4G10820, AT1G65950, FTSH11,
UCP3, AT5G10130, AT1G63630, AT2G28085, AT2G13440, AT5G13350, AT5G27967, AT1G29041, AT1G48590, AT3G17720, AT4G02655, AT2G16955, AT3G25855, QUA3, AT1G19200, FC2, URO, AT1G61780, GLC, AT5G27370, AT5G10290, ERD3, CK1, AT1G19980, AT3G44755,
CYCB1;5, IMPA-8, AT1G28540, AT1G24320, PRMT11, AT5G10340, AT3G23750, RSZ22, ML4, AT5G32450, AT5G04170, AT5G15520, BUBR1, AT3G02645, AT5G43950, AT2G23755, CAX11, NFD2, AT4G29610, AT4G38405, AtRZ-1c, AT3G52905, PSAD-2, PTAC18, ORC1B,
AT2G24230, AT2G41178, PRS3, AT2G47115, NEK3, emb2742, CRK31, AT5G01800, AT4G28410, AT2G15029, AT5G53080, AT5G15510, AT5G25080, AT2G08986, PUMP1, NRAMP2, AT3G03420, AIP2, DPMS2, AT4G35730, HOS3-1, PI4K GAMMA 1, AT5G38670, AT2G29263, AT4G12005,
AT2G33175, AT2G04865, LOX5, VPS46.1, SQE3, AT2G05060, AT3G27120, AT5G18360, AT1G52860, AT3G23171, AT5G07140, AT5G54165, AT4G07965, AT2G16990, AT4G36510, GRF8, AT1G19970, AT1G78060, LUP1, AT5G35960, BZO1, AT3G56420, AT3G16580, AT5G62510, DEG14,
AT4G28160, AT2G01060, AT2G16800, AT1G18490, AT5G16890, HVA22D, AT3G44970, HTA12, UPL2, SK21, AT1G47820, FAS2, AT2G41550, ATSPO11-1, AT5G65880, PLS, AT4G33370, PRA1.G1, XYLT, AT3G13335, AT1G26650, AT1G47497, AT1G67820, AT2G43160, ZPR1,
FBS3, CRF3, AT2G31218, OFP12, AT3G50651, WCRKC1, AT1G45207, AT1G64618, PGL2, AT1G15825, CYP81F2, AT3G09505, AT5G18850, AT1G62422, AT2G23672, AT1G23074, AT1G64260, AT3G57780, AT4G20290, PIN7, AT5G01010, PTAC3, AGL75, AT4G27840, NOXY38,
iqd2, AT2G26511, AT4G14500, RHS12, MTM1, E13L3, AT1G18460, AT5G58020, FRI, LRR XI-23, FAD6, AT5G17350, AT3G04270, ECP63, AT1G66820, ABCG41, ABCB15, HMA2, AT3G60245, PEX11D, AT5G41920, AT5G21020, SUT4, GAUT15, AT4G29120,
CCR1, AT2G14910, SLOMO, UBP25, AT1G27050, AT3G60810, AT3G50270, AT3G15520, BGLU17, SP1L5, AT4G11340, AT4G01703, HBT, AT5G23920, AT5G05240, AT5G54720, HVA22C, AT1G27150, AT2G29620, NTT, TBL21, EMB1674, AT1G09280, FBP7, AT4G34310,
TBL23, SCP2, AT5G01230, AT5G62130, AT1G02380, DIC3, ABCF1, AT5G46025, AT3G53830, AT2G37370, AT1G44770, AT5G14970, AT3G09620, AT5G51260, LTP2, AT5G55350, AT4G14730, AT5G05790, AT5G08415, AT1G49730, LFR, EULS3, AT5G50830, AT1G79030, AT3G28321,
AT5G17980, AT3G51220, TET2, AT3G25580, AT2G21420, AT3G49925, AT4G08170, AT5G18590, TET3, PERK4, AT4G23820, POLA3, SOL1, EXPB3, AT3G22421, HAP6, AT4G36210, GalAK, AT4G31030, AT1G75290, AT1G29470, AT1G79300, AT3G54630, AT3G59300, AT1G24510,
AT5G02615, AT1G61750, AT5G01740, SDH4, AT2G35830, CLE42, LEA7, EMB3142, MES16, AT5G01970, AT5G45280, AT2G37320, AT5G07310, AT3G53402, PLP3a, AT2G46520, HAT14, CLE41, AT5G15070, AT2G11462, AT3G53400, AT3G54510, IDD11, AT2G22080, AT2G03490,
AT5G44585, NFU4, EXL7, MGD1, KIWI, AT3G19630, AT1G76740, AT2G33690, AT2G27680, AT3G09430, AlaAT1, AT1G22470, MEE26, COL4, AT1G74545, AT4G10270, AT1G61920, AT3G24516, TBL24, AT1G24420, AT5G05965, AT1G63540, COX17, AT3G53065, MED9,
SPDS3, ckl4, AT2G26600, AT5G36900, AT4G23540, AT2G30300, UGT85A5, UMAMIT46, AOR, AT3G25990, KNAT3, AT3G53294, AT1G26450, AT3G21570, AT1G04200, HAI3, AT5G49215, AT5G51900, AT2G23118, YUC3, AT1G51440, AT5G19110, PH1, AT1G55090, PHOS32,
ZWI, NAR1, RABH1d, AT1G68340, PIS2, PAP14, AT3G29300, AT3G15590, PRP4, SLD1, GH9B18, UMAMIT16-psi, AT5G15750, AT3G01860, AT1G49740, AT5G38650, VPS46.2, AT4G27720, AT3G32200, AT1G78280, AT1G11220, AT2G35120, AT5G16990, AT4G22380, NAC097,
AT1G26100, AT4G36945, ABF1, AT2G19410, AT4G16940, WNK4, AT2G33000, NATA1, KIN1, KEU, UBP6, AT3G17365, AT1G79570, ATSMC2, AT3G28140, AT4G18680, HB-3, eIFiso4G1, AT3G06035, AT4G36010, GG1, AT2G19240, AT1G15170, AT5G10946, AT4G04223,
UNE18, AT3G19560, AT2G21700, AT3G21900, AT5G46170, AT2G46200, AT1G71420, AGL14, AT2G41600, AT1G33170, AT1G68820, OPR2, AT1G21680, ERF38, AT2G41610, HVA22E, CIP7, AT5G06865, AT3G50540, LTI30, AT5G22180, MRPL11, AT5G23330, AT4G29070, MAF1,
AT3G51265, AT3G16350, A/N-InvF, AT1G26500, AT2G44630, AT1G80580, AT1G22410, ACD32.1, AT3G60080, AT1G74370, AT2G07120, ArRABA1h, MCM9, AT1G33600, UBP20, AT3G25490, XT2, MIR777, AT4G15970, RIE1, AT4G36105, AT1G08530, CYP709B2, DDB1A, AT4G31830,
AT4G30780, MLO3, AT2G37310, AT3G20966, SDG14, ABCG19, DL1D, AT1G53635, AT5G41850, AT5G14105, AT4G19410, AT3G29797, AT3G13500, AT1G76970, AT1G18265, LBD11, GDU4, RAS1, AT2G37980, AT1G75810, AT1G23180, EMB2421, AT4G22120, PHB3, AT3G10526,
AT3G61200, GAUT10, AT4G09560, AT4G10030, AT3G60897, DEP, RHL41, EXPB1, UMAMIT11, AT5G41590, AT5G53070, AT2G05752, AT4G38820, RANGAP1, CMPG1, AT3G10439, APL, AT4G39360, AT4G32350, EC1.3, AT1G34220, NUDT2, OGG1, SBP3, AT1G19110,
AT4G13590, AT1G12870, AT1G15150, AT1G77620, AT2G16586, AT4G19140, LAS1, AARE, TRM15, AT4G36960, AT4G23500, AGL97, AT3G45965, cPT4, AT4G38260, DGK7, AT1G28070, AT3G14890, LSH4, AT1G20420, OVA5, MIR169l, AT5G21090, ABCC7, AT1G14930,
emb1692, AT4G34480, TSF, BGLU9, AT3G09440, AT3G01730, AT2G36881, LBA1, AT5G01780, AT5G51195, SD3, ALG3, AT3G49880, AT2G31930, AT1G52660, AT3G27220, AT5G47480, AT3G01210, AT3G54200, HIRA, ERD14, ABCG34, NIA1, VDAC4, AT2G03250,
CIPK22, AT1G78850, GRX480, AT2G17630, AT5G66840, AT1G08890, AT5G58100, AT3G16530, AT2G43930, GT18, HKL3, AT3G03270, EMB2730, AIRP1, ABCG27, AT1G27120, AT3G32180, AT4G31430, AT5G48550, RTL2, AT2G31010, AT1G25360, AT2G40600, GolS1, AT5G33280,
AT1G10400, AT5G05670, SNRK2.1, AT5G02870, AT1G68500, AT1G09750, AT1G29540, AT2G13450, AT5G64170, AT3G51660, BAG6, TRX z, AT5G07135, MEE23, MED10A, GATL3, AT4G30097, IMPA-7, AT4G16980, AT1G68570, AT2G45780, AT2G40233, MCCA, AT1G77010, AT2G41810,
VLN3, AT5G59130, GH9B8, AT2G21440, BBX32, AT1G35375, AT3G18535, KT2/3, AT1G49380, E12A11, AT4G22350, AT3G04890, AT1G72070, U2AF35B, AT4G29360, AT5G11570, AT5G42210, MOS7, SKS6, AT2G27750, UBP7, AT1G10980, AT5G48655, MIR157c, ABCG12,
AT1G11390, OMR1, AT5G17380, AT4G24820, RGF6, AT5G57300, AT3G06040, AT3G54250, AT5G03030, AT5G39090, AT4G14360, AT1G12150, PPT1, NDF5, AT4G22460, AT5G39640, PRK5, PTAC13, AT3G01720, AT3G57570, AT1G20580, MAPR4, AT4G13860, AT1G20132, TOC159,
AT5G24010, ROF1, HAC5, AT1G52342, AT3G17920, NFU5, AT3G51750, AT2G43620, AT5G17262, AT4G17430, AT3G55350, AT3G02790, AT5G38155, AT1G34047, AT4G12600, AT1G74470, SBH2, AT1G31150, AT3G55420, AT3G24780, AT1G50450, AT3G25210, HSFB2A, AT3G15548, AT2G45990,
AT3G26235, RFI2, AT5G23110, AT1G63080, SEX4, PLP8, APE1, AT1G70970, AT2G02840, AT4G36580, AT5G39410, GATA12, AT1G08005, AT1G74350, AT1G80640, AT2G30830, AT4G13630, YLS9, AT1G16520, GSA1, GAPB, PRK2A, AT1G32950, AT5G65207, AT3G03320,
SWI3C, AT1G30200, AT4G35720, AT5G02450, ROC3, CNGC14, AT4G14330, AT1G13490, AT5G25754, AT1G75460, AGL28, LEW3, NAC067, CMPG2, AT1G65830, WIH1, AT4G37190, SK6, AT5G17390, AT3G26080, AT5G42570, CYP71B22, XTH6, RTNLB13, OPT8,
AT2G44210, AT4G31270, AT1G25320, AT2G45260, AT5G25070, ALG12, AT1G45165, DIM1A, CRR21, AT2G01023, AT3G15240, AT1G24290, AGL67, AT5G61290, AT5G67020, AT4G25660, PLIM2b, AT2G41470, AT3G09630, AT3G28600, AT1G49750, AT1G74250, RAB18, AT5G49138, RHD3,
EC1.4, HMT3, PSB27, SS3, BRCC36A, AT2G43140, AT1G11640, AT1G19960, PYM, CYP79C1, FAH2, AT5G18400, AT2G42170, AT1G09820, AT5G40980, AT1G60525, AT3G01327, EHB1, AT4G09587, AT1G30475, AT4G04760, AT1G23220, AT5G16200, AT3G29075, AT2G03360,
ENODL22, AT5G44530, AT3G59250, CDI, AT2G36570, AT5G12270, AT1G07728, KCO3, AT2G21930, AT1G29720, AT3G02750, BAM7, AT4G11270, RAD23A, AT2G42320, SOB3, AT1G26660, AT1G14680, AT5G60270, AT2G40800, AT1G35610, AT5G26330, AT5G21080, AT4G38940, AT5G01290,
AT1G51405, AT3G02480, AT1G27210, Tic20-I, AT2G22425, AT3G43290, AT3G49230, AT3G22980, TRM25, AT4G05270, RSW10, PDF1.5, AT5G25470, AT1G16680, AT4G38810, AT3G27110, AT1G61980, AT3G46720, AT1G67920, AT5G02570, AT1G67280, AT5G15910, CEL5, AT2G04280, SLT1,
AT1G06880, AT4G39404, AT5G11900, AT4G39795, EMB1968, AT4G21950, AT3G30841, AT2G42560, NRPA1, AT2G44340, AT2G13640, AT2G14692, AT3G15251, AT4G37810, RHM1, UBQ1, AT5G17540, ADK1, RPE, AT4G26480, AT1G66540, AT3G16680, AT3G24180, AT1G04670, CER9,
MEE25, AT2G34290, PGPS2, AT5G06490, AT4G28703, RIC2, Tic20-II, CESA2, SDH8, AT1G59835, AT3G15830, AT5G08315, CYP77B1, AT2G22270, RALFL24, AT4G00525, AT4G36550, MEE66, AT5G50740, AT3G11180, AT1G60230, AT4G04221, AT3G57480, AT5G09540, AT1G47271,
SCL21, UCC3, AT5G15140, AT3G45050, AT3G60980, LAC16, AT3G44798, ADS2, MES5, FRS4, AT3G14820, MED32, AT4G38760, ERL1, AT3G44850, DELTA-TIP, BZO2H3, AT5G08420, AT2G02061, AT3G02700, RECQ4A, AT4G20220, AT1G32928, ATZW10, ABR1,
AT4G27740, NAP7, AT1G44780, AT1G11960, AT1G16840, AT5G22840, AT4G23730, SSR16, AT3G04920, SVR1, AT1G23410, CYP81F3, AT3G09405, ESE2, AT5G43020, LOG9, FIP2, TLP1, CLE43, AT5G66420, AT4G23760, AT3G61829, AT4G06744, AT3G55840, MEE34,
TPPI, AT3G42550, IRX15-L, LSH2, SKOR, AT4G19670, AT1G50270, AT3G47030, DPMS1, RWA2, AT2G31220, FHIT, CLPP6, AT1G80500, AT3G55930, AT2G17140, DPA4, PERK10, RABA3, AT4G28550, MIRO2, AT3G08670, WOX13, LBD9, NHL1,
AT2G04190, sks4, DRP5A, FADA, AT4G09647, CRK32, AT1G59970, AT2G43445, EXLA1, AT1G03910, AT1G78070, PPC1, AT3G11591, AT4G38150, AT4G31470, AT1G65210, AT5G19740, RALFL33, CAD9, AT5G55856, AT2G36130, AT1G71850, AT4G35025, AT3G43840, AT3G46990,
AT4G29735, AT4G33280, AT3G13700, AT4G10750, ABI4, RLK902, AT2G43460, AT5G39940, HYH, PQL3, MOT2, XTH8, AT3G13800, AT5G46600, XTH13, AT2G35920, BGLU33, AT4G04680, TOM22-I, AT1G45010, AT4G37230, AT2G01990, GAMMA CA1, AT1G23600, GLX1,
AT5G64250, TAR1, AT2G43110, AT4G14530, EBS3, AGL98, AT1G01230, MYB12, AT3G27025, AT1G02965, AT5G05570, NRT1.7, AT5G10110, PP2-B15, AT1G65070, ENODL9, AT5G63130, AT2G16592, AT4G23030, AT3G11325, AT3G30247, MEF21, FZR3, BSK3, AT3G56670,
TEX1, AT3G05540, AT3G13594, AT5G05190, AT4G34540, DIM1B, WRKY59, AT3G49830, AT1G78780, AT1G71828, FAR8, CRT1b, AT4G17760, AT2G42270, AT5G24460, AT1G30920, NDL3, CIPK18, AT3G50845, AT4G33355, AT4G16380, AT3G07910, SNF7.2, AT2G21385, AT3G43220,
AT4G14320, AT2G25697, AT5G59732, AT5G34829, SLAH1, AT2G40270, AT1G09730, AT2G38430, AT1G01940, BON2, AT5G14540, AT4G05340, WVD2, AT2G32040, AT5G20740, AT5G58750, AT3G27230, AT5G11425, AT1G69430, PTR6, AT4G09640, AHP5, AT5G24340, PGIP1, CIL,
AKRP, ATMAP4K ALPHA1, AT3G05640, MYB112, AT2G45460, AT1G11060, AT3G13880, AT4G36840, AT5G50020, AT3G26110, AT2G37580, TFIIIA, AT2G24480, GEX1, OZS1, AGP17, AT1G15590, AT3G49990, AGT2, AT1G77840, CLUB, GUS2, AT2G39540, MORF6, SIP1,
CCD7, AT3G19500, AT3G05685, LPP2, AT5G40316, HSP70, AT5G62060, AT3G10986, AT4G32700, HB51, AT5G39581, FH8, MORF1, WRKY75, GGP3, AT1G31760, PTAC5, UMAMIT2, AT5G37550, AT3G15480, AT4G35725, AT1G01471, FUC95A, RTFL4, AT1G23830,
AT1G68350, AT5G14210, IMS1, AT3G47800, SYP61, AT4G29570, AT4G31480, CLC-D, GDU6, AT1G80940
